LINC02063
Homo sapiens, Enrichr library lncHUB lncRNA Co-Expression

Set type: genes whose expression correlates most with the named gene across public RNA-seq samples
Resource: https://amp.pharm.mssm.edu/lnchub/

Genes (100):
- ABCA10 (ATP binding cassette subfamily A member 10)
- ABCA8 (ATP binding cassette subfamily A member 8)
- ABCA9 (ATP binding cassette subfamily A member 9)
- ACOT6 (acyl-CoA thioesterase 6)
- ACOT9 (acyl-CoA thioesterase 9)
- ACSM4 (acyl-CoA synthetase medium chain family member 4)
- ADAMTS5 (ADAM metallopeptidase with thrombospondin type 1 motif 5)
- ADGRD1 (adhesion G protein-coupled receptor D1)
- ADIPOQ (adiponectin, C1Q and collagen domain containing)
- BRD9 (bromodomain containing 9)
- C12orf71 (chromosome 12 open reading frame 71)
- C1QTNF2 (C1q and TNF related 2)
- C5orf34 (chromosome 5 open reading frame 34)
- CALHM2 (calcium homeostasis modulator family member 2)
- CCN5 (cellular communication network factor 5)
- CCNB3 (cyclin B3)
- CD248 (CD248 molecule)
- CD300LG (CD300 molecule like family member g)
- CHRDL1 (chordin like 1)
- CIDEC (cell death inducing DFFA like effector c)
- CLEC3B (C-type lectin domain family 3 member B)
- CLMP (CXADR like cell adhesion molecule)
- COL6A1 (collagen type VI alpha 1 chain)
- COL6A2 (collagen type VI alpha 2 chain)
- DBN1 (drebrin 1)
- DCN (decorin)
- DDR2 (discoidin domain receptor tyrosine kinase 2)
- DDX1 (DEAD-box helicase 1)
- DPT (dermatopontin)
- E2F6 (E2F transcription factor 6)
- EBF1 (EBF transcription factor 1)
- EBF2 (EBF transcription factor 2)
- ECM2 (extracellular matrix protein 2)
- EIF2B3 (eukaryotic translation initiation factor 2B subunit gamma)
- EMILIN2 (elastin microfibril interfacer 2)
- EXOSC7 (exosome component 7)
- FAM180B (family with sequence similarity 180 member B)
- FBLN2 (fibulin 2)
- FBN1 (fibrillin 1)
- FLRT2 (fibronectin leucine rich transmembrane protein 2)
- FSTL1 (follistatin like 1)
- GLI3 (GLI family zinc finger 3)
- GOLT1B (golgi transport 1B)
- GSN (gelsolin)
- HIC1 (HIC ZBTB transcriptional repressor 1)
- HOXC5 (homeobox C5)
- HSPA12B (heat shock protein family A (Hsp70) member 12B)
- KATNA1 (katanin catalytic subunit A1)
- KIF7 (kinesin family member 7)
- LAMA2 (laminin subunit alpha 2)
- LEP (leptin)
- LHX6 (LIM homeobox 6)
- LINC03041 (long independently transcribed non-coding RNA 3041)
- LIPE (lipase E, hormone sensitive type)
- LMO4 (LIM domain only 4)
- LRRC8D (leucine rich repeat containing 8 VRAC subunit D)
- MAPK7 (mitogen-activated protein kinase 7)
- MEDAG (mesenteric estrogen dependent adipogenesis)
- MFAP4 (microfibril associated protein 4)
- MFAP5 (microfibril associated protein 5)
- MMP2 (matrix metallopeptidase 2)
- MSTN (myostatin)
- NOL10 (nucleolar protein 10)
- NREP (neuronal regeneration related protein)
- OR14A16 (olfactory receptor family 14 subfamily A member 16)
- P3H1 (prolyl 3-hydroxylase 1)
- PALM (paralemmin)
- PCOLCE2 (procollagen C-endopeptidase enhancer 2)
- PDGFRB (platelet derived growth factor receptor beta)
- PI16 (peptidase inhibitor 16)
- PLAC9 (placenta associated 9)
- PLIN1 (perilipin 1)
- PLOD1 (procollagen-lysine,2-oxoglutarate 5-dioxygenase 1)
- PLXDC1 (plexin domain containing 1)
- PMP22 (peripheral myelin protein 22)
- PODN (podocan)
- PRRG3 (proline rich and Gla domain 3)
- PYROXD1 (pyridine nucleotide-disulphide oxidoreductase domain 1)
- RAB3IL1 (RAB3A interacting protein like 1)
- RCN3 (reticulocalbin 3)
- RECK (reversion inducing cysteine rich protein with kazal motifs)
- RECQL (RecQ like helicase)
- S1PR2 (sphingosine-1-phosphate receptor 2)
- SCARA5 (scavenger receptor class A member 5)
- SCARF2 (scavenger receptor class F member 2)
- SERPINF1 (serpin family F member 1)
- SNX21 (sorting nexin family member 21)
- SSU72 (SSU72 homolog, RNA polymerase II CTD phosphatase)
- SVEP1 (sushi, von Willebrand factor type A, EGF and pentraxin domain containing 1)
- TMSB15B (thymosin beta 15B)
- TNXB (tenascin XB)
- TRAM2 (translocation associated membrane protein 2)
- TRARG1 (trafficking regulator of GLUT4 (SLC2A4) 1 (gene/pseudogene))
- TWIST2 (twist family bHLH transcription factor 2)
- VIT (vitrin)
- WDR70 (WD repeat domain 70)
- ZNF530 (zinc finger protein 530)
- ZNF668 (zinc finger protein 668)
- ZNF695 (zinc finger protein 695)
- ZNF71 (zinc finger protein 71)
